Structure: ABalpppppa
Species: Caenorhabditis elegans
Database: WormBase anatomy annotations
Description: embryonic cell
Identifier: WBbt:0006638
Parent terms: is a embryonic cell

Genes expressed here (5):
- egl-18 (Putative transcription factor egl-18): WBPaper00004833
- elt-6 (Transcription factor elt-6): WBPaper00004833
- hcp-3 (Histone H3-like centromeric protein hcp-3): enriched, WBPaper00061340 | uncertain, WBPaper00005281
- lim-4 (LIM/homeobox protein lim-4): WBPaper00026818 | enriched, WBPaper00061340
- nhr-2 (Nuclear hormone receptor family member nhr-2): uncertain, WBPaper00002779

Genes expressed here: WBPaper00040986 (10):
- eef-1A.1 (Elongation factor 1-alpha)
- R144.3 (C2H2-type domain-containing protein)
- saeg-2 (Suppressor of activated egl-4 protein 2)
- cdc-5L (Cell division cycle 5-like protein)
- myrf-2 (Myelin regulatory factor homolog 2, N-terminal)
- ceh-41 (Homeobox domain-containing protein)
- swsn-7 (ARID domain-containing protein;SWI/SNF chromatin remodeling complex subunit swsn-7)
- dsl-1 (Delta-like protein dsl-1)
- zip-8 (bZIP transcription factor 8)
- sup-37 (C2H2-type domain-containing protein)

Genes expressed here: enriched, WBPaper00061340 (296):
ced-8 efn-2 let-418 hcp-4 lem-3 cav-1 lelo-3 F53C3.11 mix-1 slx-1 K09E9.3 sptf-1 JC8.7 let-504 C17E4.19 unc-85 Y82E9BL.18 bmk-1 mdss-1 ttc-5 F26A3.5 Y56A3A.28 T02G6.5 mtx-1 T04D1.2
F42G2.2 T25E12.6 ceh-58 orc-1 fbxc-25 sdz-14 C08F1.10 fbxb-26 arp-6 ify-1 C03C10.5 pcaf-1 C40A11.2 sgo-1 F10C1.9 Y75B8A.18 fbxb-18 C41D11.9 T16A1.10 metl-9 T02E9.5 adt-2 hil-3 fbxb-70 egl-43
math-34 T28C6.3 hlh-3 C43D7.8 scc-1 tdpo-1 fbxc-19 hst-3.2 sdz-5 cest-29 spe-45 C46C11.4 elof-1 swsn-2.2 Y51H7C.15 F53H1.4 hlh-14 F26F4.8 C06E7.4 flh-3 fbxc-15 tag-342 T27A1.2 egl-46 unc-84
Y50D7A.10 smrn-1 C36B1.14 C06E1.1 F48E3.6 sft-1 slcr-46.3 fbxb-65 Y47G6A.32 Y39B6A.37 pri-2 vab-2 EEED8.15 Y94H6A.3 nop-1 klp-19 fbxb-42 fsn-1 ZC21.10 his-24 trx-1 smu-2 swsn-9 brd-1 pcmd-1
gpc-1 gcna-1 cyb-1 T07D4.5 C03D6.9 fbxb-69 F33E2.5 pif-1 fbxb-106 W04A8.3 hpl-2 mom-5 Y22D7AL.7 Y71F9AL.6 cdc-25.2 sap-49 unc-75 ccep-135 C40A11.4 fbxb-102 dct-1 bra-1 set-1 gex-2 ceh-90
erh-2 fkh-2 magu-2 fbxb-8 citk-1 tcl-2 hrpa-1 T10F2.2 prp-38 cec-3 fbxb-37 C09G4.4 fbxc-29 met-1 gem-4 npp-16 C02B10.3 T27F6.1 fbxb-66 T27F6.10 C24H12.1 C40A11.6 ttbk-7 pik-1 sas-7
kvs-2 rif-1.1 unc-61 zipt-3 cutl-20 C35D10.7 unc-33 smgl-2 Y45G5AM.7 cdt-1 smo-1 C49F5.6 Y27F2A.8 F22E5.20 ces-1 Y57G11C.36 kbp-2 H06I04.5 mob-3 C41H7.2 F15A4.2 tpxl-1 fbxc-53 C24H12.2 fbxb-107
K02B12.2 T04H1.5 hmg-1.1 sld-5 Y95D11A.3 F33A8.7 htz-1 hil-2 C08F1.6 R04A9.7 Y17G9B.2 cnt-2 cank-26 Y47G6A.31 tads-1 pqn-59 C17E4.1 ins-3 C04A11.2 K01A6.5 cya-1 air-2 fbxb-19 F10E9.11 str-81
zyg-1 enee-1 snpc-1.1 igcm-1 F47E1.4 ceh-37 lron-11 chmp-7 F56A8.4 egl-44 fbxb-100 sqr-1 fbxb-115 aph-2 cdl-1 fbxc-20 T28B8.1 fbxa-103 M01D1.12 gmn-1 edc-4 rsa-2 F22E5.7 Y106G6H.14 bub-1
smc-4 ceh-86 psf-1 F37B12.3 sys-1 spe-29 T25B9.8 dgn-1 F26F4.5 T28C6.10 F33H2.6 cyn-13 T03F1.6 knl-2 ekl-6 fbxb-41 fzy-1 T01B10.5 Y45G5AM.5 W04A8.1 mus-101 mcm-5 cpf-1 ztf-11 fbxb-67
unk-1 mis-12 ins-2 tag-52 snpc-3.4 tbb-4 C39D10.5 sto-1 fbxb-45 div-1 snr-3 ncbp-2 ceh-62 drsh-1 ZK430.5 him-1 cec-10 sas-4 aipr-1 set-3 T02C1.2 C01A2.1 hcp-6 del-4 C07A9.9
arrd-1 duxl-1 Y71F9AL.7 mks-5 C03C10.2 Y39G8B.2 fubl-1 srh-200 cdk-1 hst-6 T25D10.4 bath-38 fbxb-78 atz-1 hmg-1.2 ceh-21 cye-1 fbxc-30 sas-5 C09D4.4 ctf-18
